CGP 57380
Homo sapiens, Probes & Drugs

Targets (11):
- AURKB (aurora kinase B): biochemical pActivity 5.6
- BRSK2 (BR serine/threonine kinase 2): biochemical pActivity 5.96
- CSNK1D (casein kinase 1 delta): biochemical pActivity 6.29
- DYRK3 (dual specificity tyrosine phosphorylation regulated kinase 3): biochemical pActivity 5.5
- EIF2AK2 (eukaryotic translation initiation factor 2 alpha kinase 2): biochemical pActivity 5.3
- EIF4E (eukaryotic translation initiation factor 4E): cellular pActivity 5.52
- LCK (LCK proto-oncogene, Src family tyrosine kinase): biochemical pActivity 5.6
- MKNK1 (MAPK interacting serine/threonine kinase 1): inhibitor; biochemical pActivity 6.06; cellular pActivity 5.86
- MKNK2 (MAPK interacting serine/threonine kinase 2): inhibitor; biochemical pActivity 5.8; cellular pActivity 5.5
- MTOR (mechanistic target of rapamycin kinase): cellular pActivity 5.28
- SGK1 (serum/glucocorticoid regulated kinase 1): biochemical pActivity 5.57
